Organism: Homo sapiens
Source: Human Phenotype Ontology gene annotations

Genes with this phenotype in their diseases (41):
- TMEM270 (transmembrane protein 270): Williams syndrome (ORPHA:904, occasional)
- GTF2I (general transcription factor IIi): Williams syndrome (ORPHA:904, occasional)
- VPS4A (vacuolar protein sorting 4 homolog A): cerebellar hypoplasia-intellectual disability-congenital microcephaly-dystonia-anemia-growth retardation syndrome (OMIM:619273, 2/6)
- NCF1 (neutrophil cytosolic factor 1): Williams syndrome (ORPHA:904, occasional)
- BCS1L (BCS1 ubiquinol-cytochrome c reductase complex chaperone): GRACILE syndrome (ORPHA:53693, frequent)
- RFC2 (replication factor C subunit 2): Williams syndrome (ORPHA:904, occasional)
- POLG (DNA polymerase gamma, catalytic subunit): mitochondrial DNA depletion syndrome 1 (OMIM:603041)
- PMS2 (PMS1 homolog 2, mismatch repair system component): Lynch syndrome (ORPHA:144, frequent)
- APP (amyloid beta precursor protein): ABeta amyloidosis, Dutch type (ORPHA:100006, occasional)
- MLH1 (mutL homolog 1): Lynch syndrome (ORPHA:144, frequent)
- CLIP2 (CAP-Gly domain containing linker protein 2): Williams syndrome (ORPHA:904, occasional)
- DSP (desmoplakin): arrhythmogenic cardiomyopathy with wooly hair and keratoderma (OMIM:605676, 3/12)
- METTL27 (methyltransferase like 27): Williams syndrome (ORPHA:904, occasional)
- ACTB (actin beta): Developmental malformations-deafness-dystonia syndrome (ORPHA:79107, very frequent)
- BUD23 (BUD23 rRNA methyltransferase and ribosome maturation factor): Williams syndrome (ORPHA:904, occasional)
- MSH6 (mutS homolog 6): Lynch syndrome (ORPHA:144, frequent)
- MSH2 (mutS homolog 2): Lynch syndrome (ORPHA:144, frequent)
- MYH7 (myosin heavy chain 7): myopathy, myosin storage, autosomal recessive (OMIM:255160, 1/3)
- LAMC2 (laminin subunit gamma 2): epidermolysis bullosa, junctional 3B, severe (OMIM:619786, 1/1)
- FKBP6 (FKBP prolyl isomerase family member 6 (inactive)): Williams syndrome (ORPHA:904, occasional)
- PIK3CA (phosphatidylinositol-4,5-bisphosphate 3-kinase catalytic subunit alpha): Lynch syndrome (ORPHA:144, frequent)
- VPS37D (VPS37D subunit of ESCRT-I): Williams syndrome (ORPHA:904, occasional)
- CST3 (cystatin C): ACys amyloidosis (ORPHA:100008, occasional)
- STX1A (syntaxin 1A): Williams syndrome (ORPHA:904, occasional)
- DNAJC30 (DnaJ heat shock protein family (Hsp40) member C30): Williams syndrome (ORPHA:904, occasional)
- KRAS (KRas proto-oncogene, GTPase): Lynch syndrome (ORPHA:144, frequent)
- SCN4A (sodium voltage-gated channel alpha subunit 4): Hyperkalemic periodic paralysis (ORPHA:682, occasional)
- BAZ1B (bromodomain adjacent to zinc finger domain 1B): Williams syndrome (ORPHA:904, occasional)
- POLR3A (RNA polymerase III subunit A): leukodystrophy, hypomyelinating, 7, with or without oligodontia and/or hypogonadotropic hypogonadism (OMIM:607694, 3/19)
- TGFBR2 (transforming growth factor beta receptor 2): Lynch syndrome (ORPHA:144, frequent)
- GTF2IRD1 (GTF2I repeat domain containing 1): Williams syndrome (ORPHA:904, occasional)
- POLR3B (RNA polymerase III subunit B): leukodystrophy, hypomyelinating, 7, with or without oligodontia and/or hypogonadotropic hypogonadism (OMIM:607694, 3/19)
- LIMK1 (LIM domain kinase 1): Williams syndrome (ORPHA:904, occasional)
- TBL2 (transducin beta like 2): Williams syndrome (ORPHA:904, occasional)
- ELN (elastin): Williams syndrome (ORPHA:904, occasional)
- GTF2IRD2 (GTF2I repeat domain containing 2): Williams syndrome (ORPHA:904, occasional)
- ZMPSTE24 (zinc metallopeptidase STE24): mandibuloacral dysplasia with type B lipodystrophy (OMIM:608612, 1/1)
- PMS1 (PMS1 homolog 1, mismatch repair system component): Lynch syndrome (ORPHA:144, frequent)
- EPCAM (epithelial cell adhesion molecule): Lynch syndrome (ORPHA:144, frequent)
- TYMP (thymidine phosphorylase): mitochondrial DNA depletion syndrome 1 (OMIM:603041)
- EIF4H (eukaryotic translation initiation factor 4H): Williams syndrome (ORPHA:904, occasional)

Phenotype: Death in early adulthood
Death between the age of 16 and 40 years.
Identifier: HP:0100613
Parent terms: is a Death in adulthood
